abnormal atrium myocardium morphology
Mus musculus, Mouse Genome Informatics, Mammalian Phenotype annotations of single-gene genotypes

any structural anomaly of the atrial part of middle layer of the heart, comprised of involuntary muscle

Identifier: MP:0010493
Synonyms: abnormal atrial myocardium morphology
Parent terms: is a abnormal heart atrium morphology; is a abnormal myocardium layer morphology
Child terms with annotated genes: abnormal pectinate muscle morphology (8); atrium myocardium hypoplasia (1); abnormal atrium myocardial trabeculae morphology (3)

Genes whose perturbation gives this phenotype (4):
- Erbb2 (erb-b2 receptor tyrosine kinase 2): Erbb2<l11Jus8>/Erbb2<l11Jus8> PMID:25269082
- Pabir1 (PP2A A alpha (PPP2R1A) and B55A (PPP2R2A) interacting phosphatase regulator 1): Pabir1<em2Yhua>/Pabir1<+> PMID:36715298
- Pikfyve (phosphoinositide kinase, FYVE type zinc finger containing): Pikfyve<Gt(AT0926)Wtsi>/Pikfyve<Gt(AT0926)Wtsi> PMID:23047693
- Shh (sonic hedgehog signaling molecule): Shh<tm1(EGFP/cre)Cjt>/Shh<tm1(EGFP/cre)Cjt> PMID:23873040

Further genes annotated to more specific terms (11):
- B9d2 (B9 protein domain 2)
- Setd5 (SET domain containing 5)
- Sh3pxd2a (SH3 and PX domains 2A)
- Ltap1 (lipid transport auxiliary protein 1)
- Dmd (dystrophin, muscular dystrophy)
- Cav3 (caveolin 3)
- Atp11a (ATPase, class VI, type 11A)
- Cert1 (ceramide transporter 1)
- Brd2 (bromodomain containing 2)
- Morc2a (microrchidia 2A)
- Ntf3 (neurotrophin 3)
